Bacillus anthracis Protective antigen (Anthrax PA)
Therapeutic Target Database, successful target

Gene: Anthrax PA
Synonyms: Protective antigen; Anthrax toxins translocating protein; Anthrax PA83; Anthrax PA-83; Anthrax PA
Function: One of the three proteins composing the anthrax toxin, the agent which infects many mammalian species and that may cause death. PA binds to a receptor (ATR) in sensitive eukaryotic cells, thereby facilitating the translocation of the enzymatic toxin components, edema factor and lethal factor, across the target cell membrane. PA associated with LF causes death when injected, PA associated with EF produces edema. PA induces immunity to infection with anthrax.

Drugs by highest clinical status
Approved: ETI-204
Phase 1/2: AIGIV (modulator)
